Organism: Canis lupus familiaris
Source: Gene Ontology annotations
Aspect: biological process
Evidence codes: IBA biological aspect of ancestor; IEA electronic annotation

Genes annotated directly (2):
- SIX3 (SIX homeobox 3): involved in, IBA; IEA
- SIX6 (SIX homeobox 6): involved in, IBA; IEA

Genes annotated directly: involved in, IEA (19):
- CPAMD8 (C3 and PZP like alpha-2-macroglobulin domain containing 8)
- BMP7 (bone morphogenetic protein 7)
- TGFB2 (transforming growth factor beta 2)
- RS1 (retinoschisin 1)
- FREM2 (FRAS1 related extracellular matrix 2)
- PXDN (peroxidasin)
- BLOC1S3 (biogenesis of lysosomal organelles complex 1 subunit 3)
- SH3PXD2B (SH3 and PX domains 2B)
- MAB21L1 (mab-21 like 1)
- FZD5 (frizzled class receptor 5)
- PMEL (premelanosome protein)
- ZDHHC16 (zinc finger DHHC-type palmitoyltransferase 16)
- ABCB5 (ATP binding cassette subfamily B member 5)
- MAB21L2 (mab-21 like 2)
- ATF6 (activating transcription factor 6)
- GDF3 (growth differentiation factor 3)
- SMG9 (SMG9 nonsense mediated mRNA decay factor)
- FOXE3 (forkhead box E3)
- SCO2 (synthesis of cytochrome C oxidase 2)

Genes annotated directly: involved in, IBA (5):
PBX2, MEIS2, PBX3, PBX1, MEIS1

Further genes annotated to more specific terms (103):
A0A8I3N3D5, ALDH1A3, ANGPTL7, ATF4, ATOH7, BFSP1, BMPR2, C12orf57, CALB1, CEP290, CHD7, CLDN19, CLDN3, COL4A1, CRB1, CRB2, CRYAA, CRYBA1, CRYBA2, CRYBA4, CRYBB1, CRYBB2, CRYBB3, CRYBG3, CRYGA,
CRYGB, CRYGC, CRYGD, CRYGN, CRYGS, DCX, DRD2, DZANK1, EPHA2, FBN1, FBN2, FZD4, HDAC1, HES5, HIPK2, HSF4, IFT122, INHBA, KRT12, LAMA1, LCTL, LHX1, LOC609894, LRP5, MAF,
MED1, MFAP2, MFAP5, NEUROD4, NF2, NHS, NIPBL, NRL, OPN4, OPN5, PAX4, PAX6, PDE6A, PDE6B, PDGFRA, PDGFRB, PHACTR4, POC5, PRICKLE1, PROM1, PROX1, PRSS56, PTF1A, RD3, RDH13,
RP1, RP1L1, RPGR, RPGRIP1, RPGRIP1L, SAMD7, SAXO6, SDK2, SLC1A1, SLC6A3, SMARCD3, SOX11, SOX12, SOX4, SOX9, STRA6, TBC1D32, TBX2, TDRD7, TENM3, TFAP2B, TH, THY1, TMOD1, TWIST1,
USH1C, ZHX2, ZNF513

GO term: eye development
The process whose specific outcome is the progression of the eye over time, from its formation to the mature structure. The eye is the organ of sight.
Identifier: GO:0001654
Parent terms: is a sensory organ development; part of visual system development
Child terms with annotated genes: camera-type eye development (102); eye morphogenesis (48)
